Organism: Canis lupus familiaris
Source: Gene Ontology annotations
Aspect: cellular component
Evidence codes: IBA biological aspect of ancestor; IEA electronic annotation

Genes annotated directly (3):
- RAN (RAN, member RAS oncogene family): part of, IBA
- LOC119867725: part of, IBA
- NUP50 (nucleoporin 50): part of, IEA; IBA

Genes annotated directly: part of, IEA (39):
ENY2, CHMP3, NUP42, NUP205, NUP93, NUP107, NDC1, NUP85, NUP62CL, SENP2, PCID2, CETN3, NUP58, CHMP7, NUP98, SEC13, NUP54, MCM3AP, NUP35, NUTF2, GLE1, NUP37, NUP155, NUP62, CHMP1A,
XPOT, NUP88, LOC100688271, CHMP2A, NUP188, SNUPN, RANBP17, CHMP4A, LOC609753, PARP11, NUP133, CHMP4C, CHMP2B, RANBP1

Genes annotated directly: part of, IBA; IEA (11):
- NUP210 (nucleoporin 210)
- POM121C (POM121 transmembrane nucleoporin C)
- XPO7 (exportin 7)
- NUP214 (nucleoporin 214)
- AAAS (aladin WD repeat nucleoporin)
- NUP160 (nucleoporin 160)
- NUP153 (nucleoporin 153)
- RANBP2 (RAN binding protein 2)
- TPR
- NUP210L (nucleoporin 210 like)
- XPO4 (exportin 4)

Further genes annotated to more specific terms (4):
- MAD1L1 (mitotic arrest deficient 1 like 1)
- NUP43 (nucleoporin 43)
- NXT2
- ZC3HC1 (zinc finger C3HC-type containing 1)

GO term: nuclear pore
A protein complex providing a discrete opening in the nuclear envelope of a eukaryotic cell, where the inner and outer nuclear membranes are joined.
Identifier: GO:0005643
Synonyms: NPC; nuclear pore complex; nucleopore
Parent terms: is a nuclear protein-containing complex; part of nuclear envelope
Child terms with annotated genes: nuclear pore outer ring (7); nuclear pore inner ring (3); nuclear pore central transport channel (7); nuclear pore cytoplasmic filaments (2); nuclear pore nuclear basket (8); nuclear pore transmembrane ring (1); cytoplasmic side of nuclear pore (1)
